Organism: Mus musculus
Source: Gene Ontology annotations
Aspect: biological process
Evidence codes: IBA biological aspect of ancestor; IDA direct assay; IEA electronic annotation; IMP mutant phenotype; ISO sequence orthology; ISS sequence or structural similarity

Genes annotated directly (18):
- Ank2 (ankyrin 2, brain): involved in, IMP PMID:12571597; IMP PMID:15178757; ISO
- Bcl2 (B cell leukemia/lymphoma 2): acts upstream of or within, ISO PMID:8022822
- Best1 (bestrophin 1): acts upstream of or within, IMP (regulates calcium ion transport) PMID:16636205
- Cacna1b: acts upstream of or within, IMP (regulates calcium ion transport) PMID:12074836
- Cacna2d1: acts upstream of or within, IMP PMID:15536090 | involved in, IEA; ISO
- Casr (calcium-sensing receptor): acts upstream of or within, IDA (regulates calcium ion transport) PMID:17823248 | involved in, IBA; IEA
- Catsper1 (cation channel, sperm associated 1): acts upstream of or within, IMP (occurs in sperm) PMID:14657352
- Cav3 (caveolin 3): acts upstream of or within, IMP (regulates calcium ion transport) PMID:16648270
- Epb41 (erythrocyte membrane protein band 4.1): involved in, IMP PMID:23460639
- Grin3b (glutamate receptor, ionotropic, NMDA3B): involved in, IMP PMID:14602821
- Orai1: involved in, IEA; ISO
- P2rx1 (purinergic receptor P2X, ligand-gated ion channel, 1): acts upstream of or within, IMP (regulates calcium ion transport) PMID:16920810
- Pln (phospholamban): involved in, ISS; IEA; ISO
- Rcvrn (recoverin): acts upstream of or within, IMP PMID:15173221
- Sln (sarcolipin): involved in, ISS
- Sri (sorcin): involved in, IEA; ISO
- Stim1 (stromal interaction molecule 1): involved in, ISS; ISO
- Tmx1 (thioredoxin-related transmembrane protein 1): involved in, IEA; ISO

Genes annotated directly: involved in, ISO (18):
- Adrb1 (adrenergic receptor, beta 1)
- Adrb2 (adrenergic receptor, beta 2)
- Agt (angiotensinogen)
- Cacna1d
- Cacna1g
- Cckar (cholecystokinin A receptor)
- Cd4 (CD4 antigen)
- Cxcl12 (C-X-C motif chemokine ligand 12)
- Gja1 (gap junction protein, alpha 1)
- Glp1r (glucagon-like peptide 1 receptor)
- Igf1 (insulin-like growth factor 1)
- Il16 (interleukin 16)
- P2ry12 (purinergic receptor P2Y, G-protein coupled 12)
- Rgs4 (regulator of G-protein signaling 4)
- Rhoa (ras homolog family member A)
- Slc8a1
- Trpc4 (transient receptor potential cation channel, subfamily C, member 4)
- Vdr (vitamin D (1,25-dihydroxyvitamin D3) receptor)

Genes annotated directly: involved in, ISO; IEA (4):
Adora2a, Cxcr4, Gnai2, Oprd1

Genes annotated directly: involved in, IEA (14):
- Vmn2r20 (vomeronasal 2, receptor 20)
- Vmn2r55 (vomeronasal 2, receptor 55)
- Vmn2r22 (vomeronasal 2, receptor 22)
- Vmn2r80 (vomeronasal 2, receptor 80)
- Vmn2r24 (vomeronasal 2, receptor 24)
- Vmn2r21 (vomeronasal 2, receptor 21)
- Vmn2r23 (vomeronasal 2, receptor 23)
- Vmn2r19 (vomeronasal 2, receptor 19)
- Vmn2r53 (vomeronasal 2, receptor 53)
- Vmn2r56 (vomeronasal 2, receptor 56)
- Jph4 (junctophilin 4)
- Vmn2r81 (vomeronasal 2, receptor 81)
- Vmn2r54 (vomeronasal 2, receptor 54)
- Pkd2 (polycystin 2, transient receptor potential cation channel)

Further genes annotated to more specific terms (229):
Abl1, Ace, Adcyap1r1, Afg3l2, Agtr1a, Ahr, Akap5, Akap6, Akt1, Aplnr, Aqp2, Arln, Arrb2, Asph, Atg5, Atp1a2, Atp1b1, Atp2a1, Atp2b1, Atp2b2, Atp2c2, Bak1, Bax, Bdkrb1, Bin1,
Bmp4, Cabp1, Cacna1c, Cacna1f, Cacnb1, Cacnb2, Cacnb3, Cacng1, Cacng6, Calca, Calm1, Calm2, Calm3, Calml3, Camk2a, Camk2d, Capn3, Cask, Casq1, Casq2, Cav1, Cbarp, Ccl2, Ccl3, Ccl5,
Ccr1, Ccr1l1, Cd19, Cd84, Cemip, Chd7, Chrna4, Cldn16, Clec4b1, Coro1a, Cracr2a, Creb3, Crh, Crhr2, Ctnnb1, Cx3cl1, Cxcl10, Cxcl9, Cxcr3, Cyba, Dhrs7c, Diaph1, Dmd, Drd1, Dspp,
Dysf, Ednra, Efhb, Egf, Epo, Eppin, Erln, F2, F2r, F2rl3, Fbxo11, Fcrl5, Ffar1, Fkbp1a, Fkbp1b, Fmr1, Fyn, G6pd2, G6pdx, Gcg, Gimap3, Gimap5, Gjc2, Gnao1, Gper1,
Gpr35, Gpr39, Gramd2a, Grin1, Grm6, Gstm7, Gsto1, Hcrt, Hes1, Homer1, Homer2, Homer3, Hrc, Icam1, Il13, Inpp5k, Isl1, Itgb3, Itpr1, Jak3, Jph3, Jsrp1, Kcnk16, Kcnn4, Lgals3,
Lhcgr, Lilra5, Lime1, Lpar3, Lyn, Map3k7, Mchr1, Mcub, Mettl21c, Mrln, Ms4a1, Ms4a2, Mylk, Nfatc3, Ngf, Nol3, Nos1, Nos3, Nppa, Npsr1, Ntsr1, Oga, Oprl1, P2rx4, P2rx5,
P2rx7, P2ry6, Pacsin3, Pawr, Pde4b, Pde4d, Pdgfb, Pdgfrb, Pdpk1, Pik3cg, Plcg1, Plp1, Plpp4, Pml, Ppp3ca, Ppp3cb, Ppp3cc, Ppp3r1, Ppp3r2, Prkce, Prkd1, Prnp, Psen2, Ptgdr2, Ptger3,
Ptgs2, Ptk2b, Ptpn22, Ptpn6, Rapgef3, Rem1, Rgs9, Ryr2, Saraf, Selenon, Serpine1, Sestd1, Slc25a23, Slc30a1, Slc8b1, Snca, Spg11, Spg7, Spink1, Stc1, Stc2, Stim2, Strit1, Sumo1, Tgfb1,
Tgfb2, Thy1, Tlr9, Tmbim6, Tmc1, Tmc2, Tmem38a, Tmem38b, Trdn, Trpc1, Trpc3, Trpc6, Trpv2, Trpv3, Tspan13, Tspan18, Tspo, Ubash3b, Ubqln1, Ubr3, Ucn, Ucp2, Usp2, Vdac1, Wfs1,
Wnk3, Xcl1, Ywhae, Zfas1

GO term: regulation of calcium ion transport
Any process that modulates the frequency, rate or extent of the directed movement of calcium ions into, out of or within a cell, or between cells, by means of some agent such as a transporter or pore.
Identifier: GO:0051924
Synonyms: regulation of calcium transport
Parent terms: is a regulation of metal ion transport
Regulates: regulates calcium ion transport
Child terms with annotated genes: negative regulation of calcium ion transport (70); positive regulation of calcium ion transport (119); regulation of calcium ion import (52); regulation of calcium ion import into sarcoplasmic reticulum (5); regulation of calcium ion transmembrane transport (171); regulation of store-operated calcium entry (17)
